Organism: Homo sapiens
Source: Enrichr library Virus-Host PPI P-HIPSTer 2020
Set type: human proteins that interact, or are predicted to interact, with a virus or viral protein
Resource: http://phipster.org/

Genes (26):
AHCY, ATM, BAG3, BRCA1, CDK2, CSNK2A1, CTNNB1, ESR1, FN1, GRB2, GSK3B, PAICS, PCNA, RB1, RBL1, RBL2, SFN, SRC, STAT1, STAT3, YWHAB, YWHAE, YWHAG, YWHAH, YWHAQ,
YWHAZ

Gene list: Cercopithecine alphaherpesvirus 2 tegument host shutoff protein (gene: UL41)
